GO term: lipopolysaccharide heptosyltransferase activity
Species: Pseudomonas aeruginosa PAO1
Database: Gene Ontology annotations
Description: Catalysis of the reaction: a lipopolysaccharide + ADP-L-glycero-beta-D-manno-heptose = a heptosylated lipopolysaccharide + ADP + H+.
Identifier: GO:0008920
Synonyms: LPS heptosyltransferase activity
Parent terms: is a glycosyltransferase activity
Child terms with annotated genes: ADP-heptose-lipopolysaccharide heptosyltransferase activity (2); lipid A-core heptosyltransferase activity (2)
Aspect: molecular function
Evidence codes: IEA electronic annotation

Genes annotated directly (1):
- waaC (heptosyltransferase I): enables, IEA

Further genes annotated to more specific terms (1):
waaF
